translation factor activity RNA binding
Mus musculus, miEAA, miRPathDB GO Molecular function mature

microRNAs (4):
mmu-miR-331-5p, mmu-miR-196a-5p, mmu-miR-196b-5p, mmu-miR-1839-5p
